Term: Niemann-Pick disease
Species: Homo sapiens
Database: DISEASES (Jensen lab), knowledge channel; confidence from 1 to 5
Description: A sphingoliidosis characterized by the accumulation of the lipid sphingomyelin in lysosomes in cells.
Identifier: DOID:14504
Synonyms: lipoid histiocytosis; Niemann Pick diseases; sphingomyelinase deficiencies; sphingomyelinase deficiency; sphingomyelinase deficiency disease; sphingomyelin lipidosis
Parent terms: is a sphingolipidosis; is a non-Langerhans-cell histiocytosis

Genes annotated directly (3):
- SMPD1 (sphingomyelin phosphodiesterase 1): confidence 5, MedlinePlus | confidence 4, UniProtKB-KW
- NPC1 (NPC intracellular cholesterol transporter 1): confidence 5, MedlinePlus | confidence 4, UniProtKB-KW
- NPC2 (NPC intracellular cholesterol transporter 2): confidence 5, MedlinePlus | confidence 4, UniProtKB-KW
